Panel: Differences of Sex Development
Species: Homo sapiens
Database: PanelApp Australia gene panels (green: diagnostic grade; amber: borderline; red: low evidence)
Description: This panel was developed and is maintained by VCGS and contains genes associated with atypical development of the internal and external genitalia, including genes that cause hypogonadotropic hypogonadism. This panel has been compared against the Genomics England PanelApp 'Disorders of Sex Development', and 'Hypogonadotropic hypogonadism idiopathic' panels, with all differences reviewed and reciprocal feedback provided to Genomics England, 18/6/2020. Comparison undertaken with NHS GMS 'Hypogonadotropic hypogonadism' panel with all differences reviewed and reciprocal feedback provided to Genomics England 01/11/2023. Further round of comparison and discordance resolution undertaken 4/12/2024.
Parent terms: is a Dysmorphic and congenital abnormality syndromes

Genes on the panel (144):
- AKR1C2 (aldo-keto reductase family 1 member C2): red, (biallelic; 46XY sex reversal 8, MIM# 614279) PMID:21802064
- AKR1C4 (aldo-keto reductase family 1 member C4): red, (biallelic; {46XY sex reversal 8, modifier of}, MIM# 614279) PMID:21802064
- AMH (anti-Mullerian hormone): green, (biallelic; Persistent Mullerian duct syndrome, type I (MIM#261550)) PMID:32172781
- AMHR2 (anti-Mullerian hormone receptor type 2): green, (biallelic; Persistent Mullerian duct syndrome, type II MIM#261550) PMID:34810374
- ANOS1 (anosmin 1): green, (x-linked; Hypogonadotropic hypogonadism 1 with or without anosmia (Kallmann syndrome 1), MIM# 308700) PMID:1594017 PMID:8504298
- AR (androgen receptor): green, (x-linked; Hypospadias 1, X-linked MIM#30063; Androgen insensitivity MIM#300068) PMID:22334387
- ARHGAP35 (Rho GTPase activating protein 35): green, (monoallelic; Hypogonadotropic hypogonadism, MONDO:0015770, ARHGAP35-related)
- ARX (aristaless related homeobox): green, (x-linked; X-linked lissencephaly with abnormal genitalia, MONDO:0010268) PMID:14722918
- ATF3 (activating transcription factor 3): red, (unknown)
- ATRX (ATRX chromatin remodeler): green, (x-linked; ATR-X-related syndrome MONDO:0016980)
- AXL (AXL receptor tyrosine kinase): red, (monoallelic; Hypogonadotropic hypogonadism, MONDO:0018555, AXL-related) PMID:24476074
- BMP15 (bone morphogenetic protein 15): green, (other; Ovarian dysgenesis 2, MIM# 300510; Premature ovarian failure 4, MIM# 300510) PMID:15136966 PMID:16508750
- BMP7 (bone morphogenetic protein 7): red, (monoallelic; Mayer-Rokitansky-K ster-Hauser syndrome (MRKHS)) PMID:33434492
- CBX2 (chromobox 2): red, (biallelic; 46XY sex reversal 5, MIM# 613080) PMID:19361780 PMID:31719618
- CCDC141 (coiled-coil domain containing 141): amber, (both monoallelic and biallelic; congenital hypogonadotropic hypogonadism, MONDO:0015770, CCDC141-related) PMID:251920460 PMID:28324054
- CCDC149 (coiled-coil domain containing 149): red, (biallelic; Cryptorchidism, MONDO:0009047, CCDC149-related) PMID:40459248
- CDKN1C (cyclin dependent kinase inhibitor 1C): green, (monoallelic; IMAGe syndrome, MIM# 614732) PMID:22634751 PMID:33076988
- CHD4 (chromodomain helicase DNA binding protein 4): green, (monoallelic; Sifrim-Hitz-Weiss syndrome, MIM #617159) PMID:31388190 PMID:32881470
- CHD7 (chromodomain helicase DNA binding protein 7): green, (monoallelic; Hypogonadotropic hypogonadism 5 with or without anosmia MIM#612370; CHARGE syndrome MIM#214800) PMID:26411921
- CLPP (caseinolytic mitochondrial matrix peptidase proteolytic subunit): amber, (biallelic; Perrault syndrome 3, MIM# 614129) PMID:23541340 PMID:25956234
- COG6 (component of oligomeric golgi complex 6): amber, (biallelic; Congenital disorder of glycosylation, type IIl, MIM# 614576) PMID:33394555 PMID:32683677
- CPE (carboxypeptidase E): green, (biallelic; Intellectual developmental disorder and hypogonadotropic hypogonadism, MIM# 619326) PMID:26120850 PMID:32936766
- CTU2 (cytosolic thiouridylase subunit 2): green, (biallelic; DREAM-PL syndrome (Microcephaly, facial dysmorphism, renal agenesis, and ambiguous genitalia syndrome), MIM#618142) PMID:27480277 PMID:26633546
- CUL4B (cullin 4B): green, (x-linked; Mental retardation, X-linked, syndromic 15 (Cabezas type)	300354)
- CYB5A (cytochrome b5 type A): green, (biallelic; Methemoglobinemia and ambiguous genitalia, MIM#	250790) PMID:32051920
- CYP11A1 (cytochrome P450 family 11 subfamily A member 1): green, (biallelic; Adrenal insufficiency, congenital, with 46XY sex reversal, partial or complete, MIM# 613743) PMID:12161514 PMID:16705068
- CYP11B1 (cytochrome P450 family 11 subfamily B member 1): green, (biallelic; Adrenal hyperplasia, congenital, due to 11-beta-hydroxylase deficiency, MIM# 202010) PMID:8768848
- CYP17A1 (cytochrome P450 family 17 subfamily A member 1): green, (biallelic; 17-alpha-hydroxylase/17,20-lyase deficiency, MIM# 202110) PMID:2843762 PMID:14671162
- CYP19A1 (cytochrome P450 family 19 subfamily A member 1): green, (both monoallelic and biallelic; Aromatase deficiency (MIM#613546), AR; Aromatase excess syndrome (MIM#139300), AD) PMID:17164303 PMID:25264451
- CYP21A2 (cytochrome P450 family 21 subfamily A member 2): green, (biallelic; Adrenal hyperplasia, congenital, due to 21-hydroxylase deficiency, 201910; Hyperandrogenism, nonclassic type, due to 21-hydroxylase deficiency, 201910)
- DAAM2 (dishevelled associated activator of morphogenesis 2): red, (monoallelic; Androgen insensitivity syndrome, MONDO:0019154, DAAM2-related) PMID:36972684
- DCAF17 (DDB1 and CUL4 associated factor 17): green, (biallelic; Woodhouse-Sakati syndrome, MIM#	241080) PMID:19026396 PMID:20507343
- DHCR24 (24-dehydrocholesterol reductase): red, (biallelic; Desmosterolosis, MIM# 602398) PMID:9450875 PMID:11519011
- DHCR7 (7-dehydrocholesterol reductase): green, (biallelic; Smith-Lemli-Opitz syndrome, MIM#270400)
- DHH (desert hedgehog signaling molecule): green, (biallelic; 46,XY gonadal dysgenesis-motor and sensory neuropathy syndrome, MONDO:0011766) PMID:31018998 PMID:29471294
- DHX37 (DEAH-box helicase 37): green, (monoallelic; 46,XY sex reversal 11, MONDO:8000015) PMID:31337883 PMID:31745530
- DLK1 (delta like non-canonical Notch ligand 1): green, (monoallelic; central precocious puberty, MONDO:0019165) PMID:28324015 PMID:30462238
- DMRT1 (doublesex and mab-3 related transcription factor 1): amber, (monoallelic; 46,XY disorder of sex development, MONDO:0020040) PMID:24934491
- DUSP6 (dual specificity phosphatase 6): red, (monoallelic; Hypogonadotropic hypogonadism 19 with or without anosmia - MIM#615269) PMID:23643382 PMID:32389901
- EMX2 (empty spiracles homeobox 2): green, (monoallelic; Hypogonadotropic hypogonadism, MONDO:0015770, EMX2-related; 46,XX or XY DSD, EMX2-related) PMID:41765865 PMID:34829455
- ERAL1 (Era like 12S mitochondrial rRNA chaperone 1): amber, (biallelic; Perrault syndrome 6	617565)
- ESR2 (estrogen receptor 2): amber, (both monoallelic and biallelic; 46,XY Disorders of Sex Development; Ovarian dysgenesis 8, MIM# 618187) PMID:29261182 PMID:9861029
- FEZF1 (FEZ family zinc finger 1): amber, (biallelic; Hypogonadotropic hypogonadism 22, with or without anosmia 616030) PMID:25192046 PMID:32400067
- FGF17 (fibroblast growth factor 17): green, (monoallelic) PMID:23643382 PMID:31748124
- FGF8 (fibroblast growth factor 8): green, (monoallelic; Hypogonadotropic hypogonadism 6 with or without anosmia, MIM# 612702) PMID:20463092 PMID:18596921
- FGFR1 (fibroblast growth factor receptor 1): green, (monoallelic; Encephalocraniocutaneous lipomatosis, somatic mosaic 613001; Hartsfield syndrome 615465) PMID:18034870 PMID:23812909
- FGFR2 (fibroblast growth factor receptor 2): green, (monoallelic; Antley-Bixler syndrome without genital anomalies or disordered steroidogenesis,MIM# 207410, Apert syndrome, MIM# 101200, Beare-Stevenson cutis gyrata syndrome, ) PMID:29848297 PMID:32879300
- FKBP4 (FKBP prolyl isomerase 4): amber, (biallelic; complex neurodevelopmental disorder MONDO:0100038)
- FLRT3 (fibronectin leucine rich transmembrane protein 3): red, (unknown; Hypogonadotropic hypogonadism 21 with anosmia (MIM# 615271)) PMID:23643382 PMID:31200363
- FRAS1 (Fraser extracellular matrix complex subunit 1): green, (biallelic; Fraser syndrome 1, MIM#219000) PMID:12766769 PMID:18671281
- FREM2 (FRAS1 related extracellular matrix 2): green, (biallelic; Fraser syndrome 2, MIM#617666) PMID:29688405
- FSHB (follicle stimulating hormone subunit beta): green, (biallelic; Hypogonadotropic hypogonadism 24 without anosmia, MIM#229070) PMID:8220432 PMID:9280841
- FSHR (follicle stimulating hormone receptor): green, (both monoallelic and biallelic; Ovarian dysgenesis 1 MONDO:0024463; Ovarian hyperstimulation syndrome MONDO:0011972) PMID:16630814 PMID:7553856
- GATA4 (GATA binding protein 4): amber, (monoallelic; Testicular anomalies with or without congenital heart disease, MIM# 615542) PMID:21220346 PMID:30455927
- GNRH1 (gonadotropin releasing hormone 1): green, (biallelic; Hypogonadotropic hypogonadism 12 with or without anosmia, MIM# 614841) PMID:19535795 PMID:19567835
- GNRHR (gonadotropin releasing hormone receptor): green, (biallelic; Hypogonadotropic hypogonadism 7 without anosmia, MIM#146110) PMID:28348023 PMID:9371856
- HARS2 (histidyl-tRNA synthetase 2, mitochondrial): green, (biallelic; Perrault syndrome 2, MIM# 614926) PMID:21464306
- HESX1 (HESX homeobox 1): green, (both monoallelic and biallelic; Pituitary hormone deficiency, combined, 5, MIM# 182230)
- HHAT (hedgehog acyltransferase): green, (biallelic; Nivelon-Nivelon-Mabille syndrome, OMIM:600092) PMID:33749989
- HOXA13 (homeobox A13): green, (monoallelic; Hand-foot-uterus syndrome, MIM# 140000) PMID:10839976 PMID:9020844
- HS6ST1 (heparan sulfate 6-O-sulfotransferase 1): red, (other; {Hypogonadotropic hypogonadism 15 with or without anosmia} 614880) PMID:21700882
- HSD17B3 (hydroxysteroid 17-beta dehydrogenase 3): green, (biallelic; Pseudohermaphroditism, male, with gynecomastia MIM#264300) PMID:8550739 PMID:11158067
- HSD17B4 (hydroxysteroid 17-beta dehydrogenase 4): green, (biallelic; Perrault syndrome 1, MIM# 233400) PMID:24553428 PMID:23181892
- HSD3B2 (hydroxy-delta-5-steroid dehydrogenase, 3 beta- and steroid delta-isomerase 2): green, (biallelic; Adrenal hyperplasia, congenital, due to 3-beta-hydroxysteroid dehydrogenase 2 deficiency, MIM# 201810) PMID:1363812 PMID:18252794
- IGF2 (insulin like growth factor 2): green, (monoallelic; Silver-Russell syndrome 3 MIM#616489)
- IGSF10 (immunoglobulin superfamily member 10): amber, (biallelic; Disorder of sex differentiation, MONDO:0002145, IGSF10-related) PMID:27137492 PMID:31042289
- IL17RD (interleukin 17 receptor D): red, (both monoallelic and biallelic; Hypogonadotropic hypogonadism 18 with or without anosmia, MIM# 615267) PMID:23643382 PMID:32389901
- INSL3 (insulin like 3): amber, (monoallelic; Cryptorchidism, MIM# 219050) PMID:12601553 PMID:12970298
- IRF6 (interferon regulatory factor 6): green, (monoallelic; Popliteal pterygium syndrome 1, OMIM #119500)
- JAG1 (jagged canonical Notch ligand 1): amber, (monoallelic; Hypogonadotropic hypogonadism, MONDO:0015770, JAG1-related) PMID:36729644
- KCNK3 (potassium two pore domain channel subfamily K member 3): green, (monoallelic; Neurodevelopmental disorder, MONDO:0700092, KCNK3-related; developmental delay with sleep apnoea (DDSA)) PMID:36195757
- KISS1 (KiSS-1 metastasis suppressor): amber, (biallelic; Hypogonadotropic hypogonadism 13 with or without anosmia, MIM#	614842) PMID:22335740 PMID:25783047
- KISS1R (KISS1 receptor): green, (biallelic; Hypogonadotropic hypogonadism 8 with or without anosmia (MIM#614837)) PMID:17164310 PMID:31073722
- KLB (klotho beta): green, (monoallelic; Hypogonadotropic hypogonadism MONDO:0018555, KLB-related) PMID:28754744
- LARS2 (leucyl-tRNA synthetase 2, mitochondrial): green, (biallelic; Perrault syndrome 4, MIM# 615300) PMID:32423379 PMID:29205794
- LEP (leptin): green, (biallelic; Obesity, morbid, due to leptin deficiency (MIM#614962)) PMID:26567097 PMID:31483094
- LEPR (leptin receptor): green, (biallelic; Obesity, morbid, due to leptin receptor deficiency (MIM#614963)) PMID:17229951 PMID:29545012
- LHB (luteinizing hormone subunit beta): green, (biallelic; Hypogonadotropic hypogonadism 23 with or without anosmia (MIM#228300)) PMID:17761593 PMID:28092701
- LHCGR (luteinizing hormone/choriogonadotropin receptor): green, (both monoallelic and biallelic; Luteinizing hormone resistance, female, (MIM#238320); Leydig cell hypoplasia with pseudohermaphroditism, (MIM#238320)) PMID:11041448
- LHX1 (LIM homeobox 1): green, (monoallelic; Mayer-Rokitansky-Kuster-Hauser syndrome, MONDO:0017771, LHX1-related) PMID:41632294 PMID:29527097
- LHX3 (LIM homeobox 3): green, (biallelic; Pituitary hormone deficiency, combined, 3 (MIM#221750)) PMID:28302169 PMID:17327381
- MAMLD1 (mastermind like domain containing 1): green, (x-linked; Hypospadias 2 (MIM#300758)) PMID:26815876 PMID:31555317
- MAP3K1 (mitogen-activated protein kinase kinase kinase 1): green, (monoallelic; 46XY sex reversal 6 (MIM#613762)) PMID:21129722 PMID:32986312
- MARS2 (methionyl-tRNA synthetase 2, mitochondrial): red, (biallelic; Perrault syndrome 2, MIM# 614926) PMID:27650058 PMID:21464306
- MCM5 (minichromosome maintenance complex component 5): red, (biallelic; Meier-Gorlin syndrome 8 (MIM#617564)) PMID:28198391
- MKKS (MKKS centrosomal shuttling protein): red, (biallelic; Bardet-Biedl syndrome 6 (MIM#605231); McKusick-Kaufman syndrome (MIM#236700)) PMID:10973251 PMID:26900326
- MKRN3 (makorin ring finger protein 3): green, (monoallelic; Precocious puberty, central, 2, MIM#	615346) PMID:31041429
- MYRF (myelin regulatory factor): green, (monoallelic; disorders of sex development)
- NDNF (neuron derived neurotrophic factor): amber, (both monoallelic and biallelic; Hypogonadotropic hypogonadism 25 with anosmia MIM#618841) PMID:31883645 PMID:40788466
- NHLH2 (nescient helix-loop-helix 2): red, (biallelic; Hypogonadotropic hypogonadism 27 without anosmia , MIM#	619755) PMID:35066646
- NOS1 (nitric oxide synthase 1): green, (monoallelic; Hypogonadotropic hypogonadism, MONDO:0018555) PMID:36197968
- NR0B1 (nuclear receptor subfamily 0 group B member 1): amber, (x-linked; 46XY sex reversal 2, dosage-sensitive, MIM# 300018) PMID:7951319 PMID:28295047
- NR2F2 (nuclear receptor subfamily 2 group F member 2): green, (monoallelic; 46XX sex reversal 5, MIM# 618901) PMID:29478779 PMID:31687637
- NR3C1 (nuclear receptor subfamily 3 group C member 1): green, (monoallelic; Glucocorticoid resistance (MIM#615962)) PMID:30158362
- NR5A1 (nuclear receptor subfamily 5 group A member 1): green, (both monoallelic and biallelic; Adrenocortical insufficiency, (MIM#612964); 46, XX sex reversal 4, (MIM# 617480)) PMID:31513305 PMID:38650427
- NSMF (NMDA receptor synaptonuclear signaling and neuronal migration factor): red, (monoallelic; Hypogonadotropic hypogonadism 9 with or without anosmia, MIM#	614838) PMID:15362570 PMID:17235395
- PAX8 (paired box 8): amber, (monoallelic; Mayer-Rokitansky-K ster-Hauser syndrome (MRKHS)) PMID:33434492
- PBX1 (PBX homeobox 1): green, (monoallelic; 46, XY gonadal dysgenesis; congenital anomalies of kidney and urinary tract syndrome with or without hearing loss, abnormal ears, or developmental delay MONDO:0) PMID:35451537 PMID:31302614
- PCSK1 (proprotein convertase subtilisin/kexin type 1): amber, (biallelic; Obesity with impaired prohormone processing (MIM#600955)) PMID:23562752 PMID:23800642
- PLXNA1 (plexin A1): amber, (monoallelic; Hypogonadotropic hypogonadism MONDO:0018555, PLXNA1-related) PMID:28334861 PMID:30467832
- PLXNA3 (plexin A3): green, (x-linked; Hypogonadotropic hypogonadism)
- POLR1C (RNA polymerase I and III subunit C): red, (biallelic; Leukodystrophy, hypomyelinating, 11, OMIM#616494) PMID:26151409 PMID:32042905
- POLR3A (RNA polymerase III subunit A): green, (biallelic; POLR3A-related disorder MONDO:0700276) PMID:21855841 PMID:25339210
- POLR3B (RNA polymerase III subunit B): green, (biallelic; Leukodystrophy, hypomyelinating, 8, with or without oligodontia and/or hypogonadotropic hypogonadism; OMIM #614381) PMID:27512013 PMID:23355746
- POR (cytochrome p450 oxidoreductase): green, (biallelic; Antley-Bixler syndrome with genital anomalies and disordered steroidogenesis, MIM#201750; Disordered steroidogenesis due to cytochrome P450 oxidoreductase, MIM#) PMID:27068427
- PPP1R12A (protein phosphatase 1 regulatory subunit 12A): green, (monoallelic; Genitourinary and/or/brain malformation syndrome MIM#618820) PMID:31883643
- PPP2R3C (protein phosphatase 2 regulatory subunit B''gamma): green, (biallelic; Gonadal dysgenesis, dysmorphic facies, retinal dystrophy, and myopathy, OMIM # 618419) PMID:30893644 PMID:34714774
- PRDM13 (PR/SET domain 13): amber, (biallelic; Cerebellar dysfunction, impaired intellectual development, and hypogonadotropic hypogonadism, MIM# 619761) PMID:34730112
- PROK2 (prokineticin 2): green, (both monoallelic and biallelic; Hypogonadotropic hypogonadism 4 with or without anosmia (MIM#610628)) PMID:18559922 PMID:17054399
- PROKR2 (prokineticin receptor 2): green, (both monoallelic and biallelic; Hypogonadotropic hypogonadism 3 with or without anosmia, MIM# 244200) PMID:18826963 PMID:29161432
- PROP1 (PROP paired-like homeobox 1): green, (biallelic; Pituitary hormone deficiency, combined, 2 (MIM#262600)) PMID:15941866 PMID:11549703
- PTCH1 (patched 1): amber, (monoallelic; Exstrophy-epispadias complex MONDO:0017919, PTCH1-related)
- RNF216 (ring finger protein 216): green, (biallelic; Cerebellar ataxia-hypogonadism syndrome, MONDO:0008935) PMID:25841028 PMID:23656588
- RPL10 (ribosomal protein L10): green, (x-linked; Mental retardation, X-linked, syndromic, 35 (MIM#300998)) PMID:25316788 PMID:26290468
- RSPO1 (R-spondin 1): green, (biallelic; Palmoplantar hyperkeratosis with squamous cell carcinoma of skin and sex reversal MIM#610644; Palmoplantar hyperkeratosis and true hermaphroditism MIM#610644) PMID:17041600 PMID:18085567
- RXFP2 (relaxin family peptide receptor 2): red, (biallelic; Cryptorchidism) PMID:31167797 PMID:20963592
- SAMD9 (sterile alpha motif domain containing 9): green, (monoallelic; MIRAGE syndrome	(MIM#617053)) PMID:27182967
- SART3 (spliceosome associated factor 3, U4/U6 recycling protein): green, (biallelic; Neurodevelopmental disorder (MONDO#0700092), SART3-related; 46,XY disorder of sex development (MONDO:0020040), SART3-related)
- SEMA3A (semaphorin 3A): green, (both monoallelic and biallelic (but biallelic mutations cause a more severe disease form); Hypogonadotropic hypogonadism 16 with or without anosmia - MIM#614897) PMID:28075028 PMID:33369061
- SEMA3E (semaphorin 3E): red, (biallelic; ?CHARGE syndrome (MIM#214800)) PMID:25985275
- SEMA3F (semaphorin 3F): green, (monoallelic; Hypogonadotropic hypogonadism)
- SGPL1 (sphingosine-1-phosphate lyase 1): green, (biallelic; RENI syndrome (MIM#617575)) PMID:28165339 PMID:28165343
- SLC20A1 (solute carrier family 20 member 1): green, (monoallelic; Bladder-Exstrophy-Epispadias Complex (BEEC), MONDO:0017919, SLC20A1-related)
- SOX10 (SRY-box transcription factor 10): green, (monoallelic; Kallman syndrome; PCWH syndrome (MIM#609136)) PMID:23643381 PMID:15004559
- SOX11 (SRY-box transcription factor 11): green, (monoallelic; Intellectual developmental disorder with microcephaly and with or without ocular malformations or hypogonadotropic hypogonadism, MIM# 615866) PMID:29459093 PMID:24886874
- SOX2 (SRY-box transcription factor 2): green, (monoallelic; Anophthalmia/microphthalmia-esophageal atresia syndrome MONDO:0008799; Microphthalmia, syndromic 3, MIM# 206900)
- SOX3 (SRY-box transcription factor 3): amber, (other; XX male sex reversal) PMID:21183788 PMID:22678921
- SOX9 (SRY-box transcription factor 9): green, (monoallelic; Campomelic dysplasia, MIM# 114290; Campomelic dysplasia, MONDO:0007251)
- SPRY4 (sprouty RTK signaling antagonist 4): amber, (monoallelic; Hypogonadotropic hypogonadism 17 with or without anosmia, MIM#	615266) PMID:23643382
- SRD5A2 (steroid 5 alpha-reductase 2): green, (biallelic; Pseudovaginal perineoscrotal hypospadias, MIM# 264600) PMID:1944596 PMID:12843198
- SRY (sex determining region Y): green, (x-linked; 46XX sex reversal 1, MIM# 400045; 46XY sex reversal 1 , MIM#400044) PMID:9143916 PMID:15863672
- STAR (steroidogenic acute regulatory protein): green, (biallelic; Lipoid adrenal hyperplasia (MIM#201710)) PMID:7892608 PMID:8634702
- TAC3 (tachykinin precursor 3): green, (biallelic; Hypogonadotropic hypogonadism 10 with or without anosmia (MIM#614839)) PMID:19079066 PMID:20332248
- TACR3 (tachykinin receptor 3): green, (biallelic; Hypogonadotropic hypogonadism 11 with or without anosmia, MIM#	614840) PMID:20332248 PMID:19079066
- TCF12 (transcription factor 12): green, (both monoallelic and biallelic; Hypogonadotropic hypogonadism 26 with or without anosmia, MIM# 619718; Kallmann syndrome) PMID:32620954
- TOE1 (target of EGR1, exonuclease): green, (biallelic; Pontocerebellar hypoplasia, type 7 (MIM#614969)) PMID:28092684
- TSPYL1 (TSPY like 1): green, (biallelic; Sudden infant death with dysgenesis of the testes syndrome (MIM#608800)) PMID:15273283 PMID:19463995
- TWNK (twinkle mtDNA helicase): green, (biallelic; Perrault syndrome 5, MIM# 616138) PMID:25355836 PMID:31852434
- UBR5 (ubiquitin protein ligase E3 component n-recognin 5): green, (monoallelic; Neurodevelopmental disorder with speech delay and behavioral abnormalities, MIM# 621372) PMID:39721588
- UGGT1 (UDP-glucose glycoprotein glucosyltransferase 1): green, (biallelic; Congenital disorder of glycosylation, type IICC, MIM# 621381)
- WDR11 (WD repeat domain 11): green, (monoallelic; Hypogonadotropic hypogonadism 14 with or without anosmia, MIM#614858) PMID:20887964 PMID:29263200
- WNT4 (Wnt family member 4): amber, (monoallelic; Mullerian aplasia and hyperandrogenism (MIM#158330)) PMID:22503279 PMID:21377155
- WT1 (WT1 transcription factor): green, (monoallelic; Wilms tumor, MONDO:0006058; Wilms tumor 1, MONDO:0008679)
- ZFPM2 (zinc finger protein, FOG family member 2): red, (monoallelic; 46XY sex reversal 9 (MIM#616067)) PMID:24549039 PMID:27899157
